Organism: Homo sapiens
Source: EHMN, ConsensusPathDB

Genes (78):
- AARS2 (alanyl-tRNA synthetase 2, mitochondrial)
- AGXT (alanine--glyoxylate aminotransferase)
- ALAS1 (5'-aminolevulinate synthase 1)
- ALAS2 (5'-aminolevulinate synthase 2)
- AMT (aminomethyltransferase)
- AOC1 (amine oxidase copper containing 1)
- CHDH (choline dehydrogenase)
- CKB (creatine kinase B)
- CKMT1A (creatine kinase, mitochondrial 1A)
- CKMT1B (creatine kinase, mitochondrial 1B)
- CKMT2 (creatine kinase, mitochondrial 2)
- DAO (D-amino acid oxidase)
- DLD (dihydrolipoamide dehydrogenase)
- DMGDH (dimethylglycine dehydrogenase)
- GATM (glycine amidinotransferase)
- GCAT (glycine C-acetyltransferase)
- GLDC (glycine decarboxylase)
- GLOD4 (glyoxalase domain containing 4)
- GLYAT (glycine-N-acyltransferase)
- HAO1 (hydroxyacid oxidase 1)
- HAO2 (hydroxyacid oxidase 2)
- LDHD (lactate dehydrogenase D)
- NAGS (N-acetylglutamate synthase)
- NUP107 (nucleoporin 107)
- NUP133 (nucleoporin 133)
- NUP153 (nucleoporin 153)
- NUP155 (nucleoporin 155)
- NUP160 (nucleoporin 160)
- NUP188 (nucleoporin 188)
- NUP205 (nucleoporin 205)
- NUP210 (nucleoporin 210)
- NUP210L (nucleoporin 210 like)
- NUP214 (nucleoporin 214)
- NUP35 (nucleoporin 35)
- NUP37 (nucleoporin 37)
- NUP42 (nucleoporin 42)
- NUP43 (nucleoporin 43)
- NUP50 (nucleoporin 50)
- NUP54 (nucleoporin 54)
- NUP58 (nucleoporin 58)
- NUP62 (nucleoporin 62)
- NUP62CL (nucleoporin 62 C-terminal like)
- NUP85 (nucleoporin 85)
- NUP88 (nucleoporin 88)
- NUP93 (nucleoporin 93)
- NUP98 (nucleoporin 98 and 96 precursor)
- PDPR (pyruvate dehydrogenase phosphatase regulatory subunit)
- PIPOX (pipecolic acid and sarcosine oxidase)
- RANBP2 (RAN binding protein 2)
- SARDH (sarcosine dehydrogenase)
- SARS2 (seryl-tRNA synthetase 2, mitochondrial)
- SLC15A2 (solute carrier family 15 member 2)
- SLC16A1 (solute carrier family 16 member 1)
- SLC16A3 (solute carrier family 16 member 3)
- SLC16A7 (solute carrier family 16 member 7)
- SLC16A8 (solute carrier family 16 member 8)
- SLC1A4 (solute carrier family 1 member 4)
- SLC1A5 (solute carrier family 1 member 5)
- SLC22A5 (solute carrier family 22 member 5)
- SLC36A1 (solute carrier family 36 member 1)
- SLC38A1 (solute carrier family 38 member 1)
- SLC38A2 (solute carrier family 38 member 2)
- SLC38A3 (solute carrier family 38 member 3)
- SLC38A4 (solute carrier family 38 member 4)
- SLC38A5 (solute carrier family 38 member 5)
- SLC3A2 (solute carrier family 3 member 2)
- SLC43A1 (solute carrier family 43 member 1)
- SLC43A2 (solute carrier family 43 member 2)
- SLC5A7 (solute carrier family 5 member 7)
- SLC6A12 (solute carrier family 6 member 12)
- SLC6A14 (solute carrier family 6 member 14)
- SLC6A8 (solute carrier family 6 member 8)
- SLC7A1 (solute carrier family 7 member 1)
- SLC7A10 (solute carrier family 7 member 10)
- SLC7A2 (solute carrier family 7 member 2)
- SLC7A3 (solute carrier family 7 member 3)
- SLC7A6 (solute carrier family 7 member 6)
- TARS2 (threonyl-tRNA synthetase 2, mitochondrial)

Pathway: Glycine, serine, alanine and threonine metabolism
